luminal surveillance complex
Gallus gallus, Gene Ontology annotations

A multiprotein complex that recognizes ERAD-luminal misfolded substrates and brings them to the ubiquitination/extraction machinery. In yeast, this complex consists of Yos9p, Kar2p and Hrd3p proteins.

Identifier: GO:0034099
Parent terms: is a endoplasmic reticulum protein-containing complex; part of endoplasmic reticulum lumen
Aspect: cellular component
Evidence codes: IEA electronic annotation

Genes annotated directly (3):
- ERLEC1 (endoplasmic reticulum lectin 1): part of, IEA
- LOC107050103 (E3 ubiquitin-protein ligase synoviolin-like): part of, IEA
- SEL1L (SEL1L ERAD E3 ligase adaptor subunit): part of, IEA
